Ganglioside GM2 (d18:1/23:0)
Homo sapiens, Harmonizome dataset HMDB Metabolites of Enzymes

Link: http://www.hmdb.ca/metabolites/HMDB11912
Set type: metabolite
Association: protein-metabolite associations by manual literature curation
Measurement: association by literature curation

Genes (44):
- B3GNT5 (UDP-GlcNAc:betaGal beta-1,3-N-acetylglucosaminyltransferase 5)
- CD1B (CD1b molecule)
- GBGT1 (globoside alpha-1,3-N-acetylgalactosaminyltransferase 1 (FORS blood group))
- B4GALNT1 (beta-1,4-N-acetyl-galactosaminyltransferase 1)
- PIGQ (phosphatidylinositol glycan anchor biosynthesis class Q)
- PIGB (phosphatidylinositol glycan anchor biosynthesis class B)
- NEU3 (neuraminidase 3)
- GBA2 (glucosylceramidase beta 2)
- PLEKHA8 (pleckstrin homology domain containing A8)
- GLTPD2 (glycolipid transfer protein domain containing 2)
- PIGO (phosphatidylinositol glycan anchor biosynthesis class O)
- PIGL (phosphatidylinositol glycan anchor biosynthesis class L)
- PIGN (phosphatidylinositol glycan anchor biosynthesis class N)
- ST8SIA1 (ST8 alpha-N-acetyl-neuraminide alpha-2,8-sialyltransferase 1)
- PIGC (phosphatidylinositol glycan anchor biosynthesis class C)
- PIGY (phosphatidylinositol glycan anchor biosynthesis class Y)
- PIGT (phosphatidylinositol glycan anchor biosynthesis class T)
- PIGX (phosphatidylinositol glycan anchor biosynthesis class X)
- PIGW (phosphatidylinositol glycan anchor biosynthesis class W)
- CD1A (CD1a molecule)
- CD1C (CD1c molecule)
- GPAA1 (glycosylphosphatidylinositol anchor attachment 1)
- GLTP (glycolipid transfer protein)
- PLEKHA8P1 (pleckstrin homology domain containing A8 pseudogene 1)
- PIGF (phosphatidylinositol glycan anchor biosynthesis class F)
- LBP (lipopolysaccharide binding protein)
- ST3GAL5 (ST3 beta-galactoside alpha-2,3-sialyltransferase 5)
- B3GALT5 (beta-1,3-galactosyltransferase 5)
- PIGS (phosphatidylinositol glycan anchor biosynthesis class S)
- CPTP (ceramide-1-phosphate transfer protein)
- GM2A (ganglioside GM2 activator)
- PIGP (phosphatidylinositol glycan anchor biosynthesis class P)
- PIGH (phosphatidylinositol glycan anchor biosynthesis class H)
- PIGU (phosphatidylinositol glycan anchor biosynthesis class U)
- PIGK (phosphatidylinositol glycan anchor biosynthesis class K)
- PIGZ (phosphatidylinositol glycan anchor biosynthesis class Z (Gwada blood group))
- NPC2 (NPC intracellular cholesterol transporter 2)
- CD1D (CD1d molecule)
- PIGV (phosphatidylinositol glycan anchor biosynthesis class V)
- PIGG (phosphatidylinositol glycan anchor biosynthesis class G (EMM blood group))
- PIGM (phosphatidylinositol glycan anchor biosynthesis class M)
- CD1E (CD1e molecule)
- PIGA (phosphatidylinositol glycan anchor biosynthesis class A)
- B3GALT4 (beta-1,3-galactosyltransferase 4)
